Organism: Schizosaccharomyces pombe
Source: Gene Ontology annotations
Aspect: biological process
Evidence codes: IMP mutant phenotype

Genes annotated directly (3):
- pmk1 (MAP kinase Pmk1): involved in, IMP PMID:24928510
- rho2 (Rho family GTPase Rho2): involved in, IMP PMID:24928510
- pck2 (protein kinase C Pck2): involved in, IMP PMID:24928510

Further genes annotated to more specific terms (5):
- cgs1 (cAMP-dependent protein kinase regulatory subunit Cgs1)
- cgs2 (dual-specifity cAMP/cGMP phosphodiesterase Cgs2)
- atf1 (Atf-CREB family transcription factor Atf1)
- sck1 (serine/threonine protein kinase S6K family Sck1)
- pcr1 (DNA-binding transcription factor Pcr1)

GO term: negative regulation of glucose mediated signaling pathway
Any process that stops, prevents or reduces the frequency, rate or extent of glucose mediated signaling pathway.
Identifier: GO:1902660
Synonyms: down regulation of glucose mediated signaling pathway; down regulation of glucose mediated signalling; down-regulation of glucose mediated signaling pathway; down-regulation of glucose mediated signalling; downregulation of glucose mediated signaling pathway; downregulation of glucose mediated signalling
Parent terms: is a negative regulation of signal transduction; is a regulation of glucose mediated signaling pathway
Regulates: negatively regulates glucose mediated signaling pathway
Child terms with annotated genes: negative regulation of adenylate cyclase-activating glucose-activated G protein-coupled receptor signaling pathway (5)
